Organism: Rattus norvegicus
Source: miEAA, miRBase Seed family mature

microRNAs (1):
rno-miR-9a-5p

microRNA set: CUUUGGU
